Organism: Homo sapiens
Source: Harmonizome dataset COMPARTMENTS Text-mining Protein Localization Evidence Scores 2025
Set type: cellular component
Association: protein-cellular component associations from automated text-mining of biomedical literature
Measurement: association by text-mining

Genes (600):
TMPRSS11D, NFS1, ISCU, TOMM40, SAMM50, TIMM17A, PAPSS1, DNAJC19, NUBP2, NFU1, PAPSS2, HSPD1, TOMM70, LYRM4, HSCB, FXN, TOMM22, HSPA4, ISCA2, TIMM44, GLRX5, THAP9, HSPA9, TOMM6, ISCA1,
TOMM7, IL20RB, GFER, CIAPIN1, TOMM5, IBA57, NUBPL, NNT, PPA2, TIMM8A, TIMM50, TIMM21, PMPCB, MMS19, ZMYM4, FDX1, SLC6A17, PPA1, TIMM9, QRICH1, TOMM20, GCSH, ZMYM2, YAE1, PMPCA,
HSPE1, PGBD5, TIMM13, GIN1, LINS1, HARBI1, ZMYM3, ACO1, GRPEL1, AIG1, TEX29, GVQW3, TRAT1, MLF1, ACO2, CHCHD4, R3HCC1L, ABCB7, TIMM10, PIWIL1, BOLA1, LOC102724560, FDXR, PIWIL4, PRELID1,
PEX19, ABCE1, MYO1E, ACOX1, DHX9, VDAC1, MTCH2, GLRX3, CIAO3, CPA5, PTGS1, OXA1L, KIAA1614, GBE1, SLC26A2, MTCH1, PEX11A, BNIP1, IFRD2, TSPAN9, HMBOX1, ATF7IP, ANKFY1, DICER1, FDX2,
TOMM34, CABP5, DNM1, RPL21, ST20-MTHFS, SDHAF3, SLC25A16, RNGTT, MYBPH, PGM3, PSMC1, CIAO1, DPH7, MYO1B, DHFR, SHMT1, BYSL, SRPRB, VPS26A, G2E3, TBL1X, AGO1, CYCS, KCTD1, CRYZ,
SMIM12, POLG2, RAG1, TPI1, SHMT2, MRPS30, TXN2, CYB5B, SULT1C3, CYB5A, MFF, PEX3, PEX16, SLC25A37, FBF1, SULT1B1, SULT1C4, CYBC1, GTF3A, PXMP4, MUSTN1, PGK2, SLC27A2, OCA2, SLC50A1,
FAU, ERV3-1, GABARAPL1, POLN, ACSS1, RPL6, PTPRU, FIS1, USP38, DEDD, LDHD, PTDSS2, ERVW-1, RHOT2, OGDH, TMEM135, RPL30, HSP90AA1, LDLR, ERCC2, MRPL41, LIAS, CS, CENPB, TAMM41,
SDHD, HSP90AB1, PGK1, MRPS7, OTC, SLC25A40, CIAO2B, CENPL, GABARAPL2, MED12, GNPDA2, RPIA, ERVFRD-1, RPS4X, ACSS2, SDHB, PTS, LAP3, MYO19, DNAH8, CIAO2A, LOC102724023, SDHA, CENPC, FAM20C,
LIPT1, SHANK3, PSD2, ADCY10, ACSL6, TEKTL1, RBBP8NL, CCNI, PAM16, CLPB, AASDH, NEK1, FMC1-LUC7L2, LY6K, IMMT, FLVCR1, EFHD2, GTF3C1, ROMO1, TIMM10B, TDO2, IDH2, RPS10, MLF2, ELP6,
TCP1, ACSL5, FATE1, ETFDH, DNM1L, FDPS, PEX12, MYC, RPS9, SETMAR, ATE1, VPS26B, PEX6, TSPAN1, PAX1, CLTCL1, UCK1, OVCH1, GNPDA1, ARMCX3, HFM1, TSPAN4, ARL10, LACTB, TUBE1,
PDHX, TIMM29, CHD7, PRKAG3, AGO3, MND1, UCKL1, MIURF, GLDC, RPS8, RAB5A, CENPA, ATP12A, ATP4A, SEC13, DNAJB1, ARL9, SLC25A36, UPRT, XPO4, BDP1, MRPL47, CLTC, SLC17A1, TUBGCP3,
PRKAG1, GOLPH3, BOLA2B, TASOR, SDHC, CES1, PFKL, SPPL2A, COX11, NUGGC, MIEF2, RTEL1, PEX10, DUT, NEK2, RPL37, CISD3, HSPB6, RAG2, CZIB, DTYMK, MOCOS, PEX13, MICU1, XPNPEP3,
BCKDK, PINK1, CYB5D1, RPS13, DHFR2, POLK, BABAM2, PEX7, RPS14, CEBPZ, LYRM9, MCU, CD163L1, COPE, GPD2, CHEK2, FUNDC1, AGO4, CHMP7, GPR45, SENP8, ZMYM6, ABCC8, USP30, ANAPC5,
RPS2, PRKAB2, SLC39A10, SLC6A16, STARD3, PIWIL3, IDH1, FECH, PKM, BNIP3L, PAPOLB, CENPN, PIWIL2, PAPOLA, PRKAB1, MPC2, HSPA2, MSH4, VPS36, MAGEA4, PAPOLG, POLD1, C2CD2, PIGW, TUBGCP2,
CENPU, PEX5, MGARP, VPS25, EFNA5, ACSL4, HSD17B3, NDUFA8, ZMYM5, PSMD8, MPV17, RPL29, ARL2, BLTP1, SPO11, TRIM5, CLINT1, WWTR1, SEC61A1, DNA2, GAPDH, AK1, CHIT1, AGO2, VPS35,
HOOK2, DHX8, CNTN2, TIMM22, NME2, CYP51A1, PGAP1, OR13H1, CUL9, COX19, SEM1, NUDT14, EIF3B, CBX8, MRPS24, BRIP1, FAR1, PXDN, IDE, MOCS2, DNMT1, TNFRSF17, VPS4A, CTDSP1, COX18,
TXNDC9, EIF5AL1, RNF150, RAB11A, BOLA3, CYRIB, PSMD7, URM1, LYRM2, CHMP4C, PXDNL, AGXT, PTRH1, SLC25A20, LYRM1, VPS45, PKN2, CTSF, CCT5, COX15, SLC25A38, TM2D1, RNF138, TTBK2, U2AF1L4,
DOHH, MIX23, GTF2IRD2B, SLC34A1, PIF1, PPP2CA, MORC2, EDIL3, SDHAF1, COX6A1, CGGBP1, IFT81, SLC1A5, EARS2, TAC4, GGPS1, SLC25A34, PFKP, CSE1L, MPHOSPH8, CDC14C, GK2, CHCHD10, UQCRQ, PRM2,
HASPIN, CYP27C1, COPS4, RPS11, EMG1, XPO1, RHOT1, SRP68, TSTD1, GK, CLYBL, CHCHD2, ARPC4-TTLL3, PSMD14, SNRPA, CASP8, RPS19, FERD3L, SLC25A45, UCK2, ARF1, SLC35A3, RBM8A, GLRX, GUCA1C,
SLC25A12, FBXL15, SMPD2, IFNG, CASP3, FASTKD3, ADAD2, ETFRF1, MRPL50, SENP6, FPGS, ACSL1, TSPAN11, API5, MTMR12, TSPAN18, MTFMT, GRPR, COX4I1, CLASRP, GUK1, PRKAG2, CER1, NUP188, CDIPT,
YME1L1, HPCAL4, PPIF, HMMR, PROC, PIP4P2, LETM2, ZNF410, EPRS1, ADPRHL1, NARS2, SENP3, SLC25A22, RPS4Y1, WDR47, SLC25A31, CDK2, NFX1, ARL11, M1AP, SLC25A30, SNF8, REC8, SUMO4, PRKN,
BCL2, NHLRC1, LIPK, SLBP, TFAM, COPS6, LCLAT1, CHCHD1, PSMD5, CHIA, TPGS1, MRPL53, DNAJA1, ADIG, MRPS10, CENPW, CNPY4, TCN1, EHD3, MTX2, SRP72, QKI, RPL35A, SLC25A46, LARS1,
UGP2, MTX3, NADK, EDF1, KRTAP11-1, WDR90, MRPL54, TTC7B, GLYATL1, AMPH, PTGR2, FSTL5, COPS8, MRPS25, SLA2, FASTKD1, PPOX, MRPL9, ANK2, PHGDH, RPL4, BNIP3, TNF, RAB32, EHD1,
ARL17B, OXCT1, TRAK1, ABCB8, PAOX, ECH1, CTSO, STARD6, OSBP, NDOR1, LETMD1, SLC19A2, RPS3, OSBPL7, LARS2, ZNF10, MRPS18A, CCT6A, ADGRL3, CCN6, MDN1, SMPDL3A, BIN1, DUSP3, FGGY

Gene list: Mitosome
A double-membrane-bounded organelle that functions in iron-sulfur protein maturation; evolutionarily derived from mitochondria. The mitosome has been detected only in anaerobic or microaerophilic organisms that do not have mitochondria, such as Entamoeba histolytica, Giardia intestinalis and several species of Microsporidia. These organisms are not capable of gaining energy from oxidative phosphorylation, which is normally performed by mitochondria. (Gene Ontology, GO_0032047)
Link: http://amigo.geneontology.org/amigo/term/GO:0032047
